# Lymphoblastoid BTO:0000773 X126.126 HM67.GM12878

Organism: Homo sapiens
Source: Enrichr library ProteomicsDB 2020
Set type: proteins with high abundance in a cell line or tissue by mass spectrometry
Resource: https://www.proteomicsdb.org/

Genes (174):
PTPN6, RPL36A, ANXA7, PRPS2, LPXN, ATP1B3, NOLC1, FCER1G, DTL, PSMD6, NDUFA3, RGL2, ARPP19, CASP7, XPO6, SIK2, TPCN1, COPB2, NDOR1, MANSC1, LYST, EMSY, PPM1G, HLA-DMA, NDUFA6,
CORO1A, TFEB, HDAC1, TNFAIP8, MBNL1, CLIC6, RPE, DENR, APEH, TP53RK, GTF2IRD1, ACTR3, ADAT1, WARS1, SRRM1, BST2, SCO2, BLVRA, SNRPA, NECAP2, SEC61A1, STK33, RAC2, CSK, EIF3K,
TRERF1, HLA-DRB4, MBP, SYNGR2, IGLL5, UPF3A, CSPP1, EPC1, RPL35A, AFF1, CD37, SCIMP, PSME2, MRPS31, COXFA4, REST, VRK3, LATS1, VAPA, POLI, LSM4, TCEA1, LYRM2, ANXA6, CBFA2T2,
NDEL1, MTFMT, TBX3, CTSZ, TIMM9, ARPC1A, CTBP1, GIMAP6, LCP1, LARP6, DTYMK, IRF4, AHDC1, EVI5, MT-ATP8, SAP18, LAPTM5, FBXO11, ENTPD1, TMED2, BARD1, STARD13, ARHGAP39, ZBTB2, MCM5,
SEC61B, CD40, PDLIM1, HACD2, DLD, PLXNA2, RFTN1, RPL37, SLIT3, CNN2, PSMB8, IGKC, ATP5PB, YAF2, PSMA7, ATP5F1E, MTHFD2L, KDM6A, HSF1, RLIM, PHF12, PPP5C, ITGB8, PDAP1, EDF1,
MEN1, H1-3, VRK1, LILRB1, FAM149B1, MAN1A1, H3-3B, CIC, CD274, HMGN3, GPR108, TNRC6C, RRP9, PHF21A, ARPC3, BCOR, CASZ1, STAT1, HLA-DPB1, LSM7, SENP6, GPR15, MRPL3, SREBF2, ATXN2L,
PLCG2, PSMA3, SNX14, LAP3, TNRC18, MTFR1, SAFB, LMTK2, RPL34, DARS1, ARMC1, CDC42SE2, MAP2K1, PLEKHD1, FDPS, TTC21B, ARPC5, FAAP100, DENND4B, BRI3BP, STX12, NDUFB11, USP40, FH
